microRNA family (representative): cel-miR-4806-3p
Species: Caenorhabditis elegans
Database: TargetScan Worm 6.2
Method: predicted from conserved seed matches in 3' UTRs; 8mer sites are usually the strongest, then 7mer-m8 and 7mer-A1

Predicted targets with a conserved site (9):
- rpa-2 (Replication protein A C-terminal domain-containing protein)
- ZC250.4 (uncharacterized protein)
- mua-6 (Intermediate filament protein ifa-2)
- cah-1 (Alpha-carbonic anhydrase domain-containing protein;Putative carbonic anhydrase-like protein 1)
- syd-9 (Zinc finger protein syd-9)
- sipa-1 (Rap-GAP domain-containing protein)
- eif-2Bdelta (Translation initiation factor eIF2B subunit delta)
- M01H9.5 (uncharacterized protein)
- unc-46 (Lysosome-associated membrane glycoprotein 5)
